Mre11 complex
Canis lupus familiaris, Gene Ontology annotations

Trimeric protein complex that possesses endonuclease activity; involved in meiotic recombination, DNA repair and checkpoint signaling. In Saccharomyces cerevisiae, the complex comprises Mre11p, Rad50p, and Xrs2p; complexes identified in other species generally contain proteins orthologous to the Saccharomyces cerevisiae proteins.

Identifier: GO:0030870
Synonyms: MRN complex; MRX complex; Rad50 complex; RAD50-MRE11-NBN complex; Rad50-Rad32-Nbs1 complex; RMX complex
Parent terms: is a nuclear protein-containing complex
Aspect: cellular component
Evidence codes: IBA biological aspect of ancestor; IEA electronic annotation

Genes annotated directly (4):
- MRE11 (MRE11 homolog, double strand break repair nuclease): part of, IEA; IBA
- NBN (nibrin): part of, IEA
- RAD50 (RAD50 double strand break repair protein): part of, IEA; IBA
- SP100 (SP100 nuclear antigen): colocalizes with, IEA
